Organism: Homo sapiens
Source: Harmonizome dataset TISSUES Text-mining Tissue Protein Expression Evidence Scores (part 3 of 3)
Set type: tissue
Association: protein-tissue associations from automated text-mining of biomedical literature
Measurement: association by text-mining

Genes, continued:
PRRT3, SCG5, MTUS2, SON, MACC1, IFNA4, DYSF, ARHGAP33, UCA1, FOXP4, RNF5, GLRA1, HOXA7, CDKN2AIP, TSEN2, MESD, LINC01587, SCRT1, CYP8B1, CASC3, CFL2, DDX47, RBMS1, H2AC13, H2AC15,
SLC8B1, MAP2K5, PTPN9, HCCAT5, STPG1, IGLL1, CHRM1, PFKP, CARD9, PAK2, LAG3, PGLYRP2, COL4A2, MAL2, CEP55, TDH, COQ8B, NOCT, PLSCR2, STARD8, RNMT, PIAS4, HMGN1, DLG5, GALNT1,
USP19, JPH1, TTF1, NUP214, STMN2, FAT4, TGM3, LIAS, TREH, MS4A3, IL3RA, GLUD2, CAPN7, MIR187, GPR62, EMILIN1, GATA6, PXMP4, PTK7, ALKBH1, RIC8A, B4GALT4, SLC30A7, RBMX, RIN3,
OXGR1, PRAMEF6, PGRMC2, BCAP31, ACTC1, NT5C3A, NDOR1, ROBO4, TTC7A, GIPC2, SCARF1, RHBG, KRT6B, TMEM131L, CST5, CDC42EP3, DDX4, SNTB1, NPY1R, PLEKHG5, HOXD8, APBA1, PATJ, HIVEP2, PRSS22,
ORC2, INTS1, CALCOCO2, POFUT1, NLRP1, XAF1, FSTL3, FOXL1, P2RY6, MTM1, EYA3, PEX2, FOXF1, HID1, RASSF10, SOWAHC, PSMA5, SALL3, C1orf105, MYL12B, BLTP1, SRGAP3, FUT9, PBX2, SLC15A2,
RPS9, BAMBI, VASH2, SLC25A45, SPON1, C12orf42, SLC27A6, ADAM7, TBX6, DTYMK, SGCG, CPSF4, CCBE1, RETNLB, SULT1C4, IFRD1, SRPRA, EHD2, SPPL2C, RFLNB, GCNT4, HNF1A, GRIN2D, RPP21, TTL,
DDB1, SNX9, IKZF2, PEX10, CLC, PMS2P3, STYK1, DHCR24, KERA, COL11A2, PRKCSH, MRS2, VANGL2, PSPH, SYN2, ZNF493, TP53BP1, GALK1, PLTP, B4GALT3, CD8B2, TNS3, CNTNAP1, B4GALT2, SENP5,
DOCK2, TGOLN2, CHPF2, ZNF676, NXPH2, IRX1, RAD23B, FAF2, NFIL3, VIRMA, SPRY4, LAMC2, KLHL12, RNF40, UBA3, POU2F3, SIM1, RAE1, WDR72, QTRT1, BARX1, MGAT4B, CD177, SUGP1, THOC1,
CLTB, PIWIL1, ZFY, PIBF1, YJU2B, ALX1, PPP1R14A, VDAC3, PIGN, CPQ, TNFRSF10C, ALG12, GLDC, FZD4, FCSK, PTP4A2, SLC12A3, SLC25A32, RHOD, ARPC2, FBXO45, PADI3, MLNR, ARHGAP44, ACBD5,
TBCC, SCPEP1, ITPKA, SLC26A5, BBS1, USP6, KBTBD2, CSTF1, CNOT9, HOXB8, MXD1, DOCK5, VDAC1, COL11A2P1, PRKCI, NOC4L, TMTC1, SYN1, SMC3, NIPBL, MAN2C1, GHITM, TMPRSS6, ACVR1, CCDC80,
GGT6, PLA2R1, AMPD3, L3MBTL4, THAP7, YWHAE, MYCBP, NPM3, HAP1, SEPTIN1, ONECUT2, BIRC7, EFHD1, MBTPS2, ESD, MYH7, GGTLC1, KCNT2, ODAM, COL8A1, NDUFB8, REG3G, IMPA1, PHF19, MAP4K1,
HEXA, KCNK4, UBASH3A, FAR1, KMT5B, TRAK1, KRT13, MYDGF, LTB4R2, CIZ1, SNAPC3, PHF2, GAK, SOCS6, NKD1, EME2, SYCN, STK16, FUT7, S100A1, KRT222, HAVCR2, ASGR2, NUP98, NDST4,
WIPF1, C1QTNF9, CCDC110, CISD3, NLK, COL9A2, SSPN, IFNAR1, C12orf57, PIK3R3, SBNO2, MYL11, DAGLA, UPK3B, NAGA, INPP5J, CLMP, DTWD2, NKRF, CHODL, HKDC1, NPB, SRSF10, RGL4, SF3A1,
VKORC1, SEC23B, DTX1, CTSZ, KRT86, SRD5A1, ASGR1, MYLK3, SORBS2, KCNK10, ARHGEF11, RELT, ITGA7, NETO2, PINX1, RAB4A, SEC14L1, NISCH, SLF1, PMS2P1, SLC25A5, DDIT4L, TMPRSS11D, GJB5, SUPT4H1,
TMX3, TMEM140, COL11A1, SELENOM, HTR1D, HOXC12, LYPD3, CDKN2A-AS1, UVRAG, MBOAT4, SYT1, MTHFD1L, TNFRSF13C, TOX4, KLK12, KCNU1, MCCC1, EMB, CLIC3, ELOVL7, ALOX15B, WAC, RAB21, EFEMP2, IL22RA1,
PBX3, KCND2, CHST11, KRTAP2-1, AGBL1, TBR1, APOL2, RMI1, PTPRO, RECQL4, RACGAP1, CD93, CDC42EP1, EIF2AK1, PCLO, DGKA, OGDHL, EHD1, NASP, RXFP2, PFKL, BIRC8, ITPKB, CCNDBP1, MFRP,
MSC, PLPP2, PXDNL, EHMT2, PSMD12, LPXN, RPS18P12, SEMA5A, SNX10, ZNF764, MCTP2, NQO2, SLCO6A1, RPAP3, SLC28A1, CDKL3, LRRC26, EXT2, CHMP1A, SNRPE, TCEAL4, TSPAN2, CCDC3, VSX1, PTPRCAP,
SELENOT, SFTA3, ITM2A, APEX2, CNOT12, STAG3L3, STAG3L2, STAG3L1, LMO4, RPL27, OSTM1, BIN3, CNMD, ARID1B, FASTKD2, ART1, E2F8, ZNF324, CLIP3, TAGLN2, RTP1, UFL1, TMEM109, FSD2, TMEM97,
NCAPH2, DPP6, APTX, MYO10, SLC39A3, PPM1K, GLIS3, RAB11FIP1, TMOD1, PRKAA2, ERCC6, SLCO5A1, TANC1, SETX, ANO6, TAX1BP1, ALDH18A1, OLFML3, LAT2, NUCB2, PCOLCE2, OR2B2, PRMT3, SP8, SKIL,
PRSS8, SYT3, P2RY11, PPAN-P2RY11, CCDC34, IGIP, CRIPAK, LMO3, ABTB1, SPRR1A, MIR15B, AP3S2, HCN2, SLC36A4, EIF4EBP2, POC5, TLR10, LMBRD1, GPR155, FCN2, EDN2, GCDH, NECTIN4, FAM13C, TLN2,
NAA15, SCNN1B, NLRP4, PPP1R10P1, PES1, GPR61, ADAR, OPRD1, KPNA3, SSB, RSU1, GALNT9, IFNA13, UBE2I, MAST2, KSR2, PPAN, LRRC38, METTL13, SPANXB1, CFHR1, ZFPL1, ARAP3, MRPS15, TM9SF3,
ADGRG2, PDIA6, KALRN, UFSP2, ENTPD8, PPP1R9B, OCIAD2, HNRNPCL1, MYPN, SHOC2, LOXL3, CCT7, COX6A2, CYP2F1, ACSBG2, GPM6B, CMC1, ARFGEF3, UCN, DUSP10, PTP4A1, NAPG, LY6K, DMPK, NUP133,
KIF2A, DEPTOR, CBY3, DAGLB, WDR74, TRIM29, ARCN1, CHCHD3, XIRP2, OSBPL7, PLET1, KCNA7, NLRP5, MAP3K4, POLR2C, PLCD3, TRAPPC2, CLCN1, ICAM4, KCNJ2, TCHP, TGFBR3, CYC1, KSR1, NET1,
IL15RA, INSM2, CALU, ABR, RPL32, CNTLN, ADD1, NFKBIZ, RPTN, MKS1, KCNIP4, LCE1C, INVS, SCTR, BLM, MRPL38, KIF21B, GPR55, CTBS, GOSR2, NPFFR2, DNAJA4, B9D2, AGO1, KRT16,
CAPN9, SELENOK, PNPLA4, LARS2, PLPP3, PTPRM, KCNN4, PPP1R17, LINGO2, MYBPC2, PDS5B, AMPD1, FCAR, MASP2, ACADVL, IFT70B, TYRP1, SLC17A6, SOX5, SELENOH, SYNGR2, GNPDA1, SSX2IP, SKAP1, ZBTB1,
ASPNAT, CDC16, UGDH, SPINT2, APBB1, SMG1, SAMD3, IKZF1, MBNL3, ASB2, POLR1A, DUT, KLF7, OVGP1, CAPN15, ARHGAP17, XIRP1, SPATA1, NPR3, TRIM32, CBX1, CAB39L, ELK4, PHKA2, GNPTAB,
KIF7, SYT2, DDX3X, PRPF40B, ABHD17A, ABHD17AP1, MFN1, TPR, HIGD2A, PTGIS, WASL, SCN1B, SYPL2, SPAG7, PIH2, HRNR, HMGB3, GFI1B, RIT2, DSG3, WTIP, ENTPD3, IGHG3, PLPP5, DMAC1,
MAPK11, STX6, TPGS2, PTPRT, EPRS1, SPIC, LRIG1, SPIRE1, ZNF675, CNDP2, MPI, CHRM4, PREB, PLSCR4, ZNF148, ACVR1C, SLC18A2, UNC13B, PKIB, ANLN, NACA, SCYL3, CLCN2, B9D1, CEP83,
STK10, HSD17B4, PAPOLB, PATE2, SAMM50, WNK2, RGS3, RAB20, DNAI1, HADHB, RAPGEF3, TENT4A, SH3YL1, CAPG, EIF5A, SLC3A1, ICAM5, CCT2, ATP1A4, ENO3, EMP3, CD84, CAD, AADACL3, DERL1,
SLFN12, PPT2, IGHV5-51, BBS10, PCBP2, FUT8, STN1, TMEM102, GAS2L3, VIPR2, PDE4C, PPBPP1, INSL4, PCDHB10, SBDS, GFRA1, GGT5, KIRREL1, LRP1B, ABCF1, UROS, OIP5, DALRD3, NEURL1B, RASL10B,
GGT7, ALG11, STK33, KCNE1, IGBP1, ADM5, COX6A1, PCSK5, DYNLRB2, SNX15, LGALS9, DDR2, PELI2, RPAP2, NINL, SV2A, SMR3A, SEMA3F, BEX4, PMP22, CTSW, RRN3, REG4, PTGFR, GALR1,
ZKSCAN1, CD163L1, CKAP2, PNRC2, SEC14L2, LPAR5, ARPC3, KLF13, ADAMTS17, RIC1, TIMM10, RETREG3, HSPB7, PHACTR3, AGK, SENP1, PYM1, SYNRG, RFK, HMGCL, DEFA1, SCNN1G, PIGB, MAP1LC3A, OTOS,
NANS, MAP3K12, SEMA3E, MRGPRD, THAP3, PNN, TMPRSS13, PIK3R6, MYL4, SOX3, EYS, ARL6IP4, NAB2, ST3GAL2, CNTROB, ABCD3, SEC16B, DNPEP, ATF7, MPC1, IL12A, BPIFB2, ZBTB14, ARC, FNBP4,
IL16, PRKG1, CLN3, ATAD3C, ARL6IP5, ADH5, CPA4, GYPC, MBD1, NPRL2, ST8SIA5, BAZ2A, MRPL3, SGCE, TFAP2B, RPS4X, TYROBP, CAMK4, CC2D2A, IGSF3, REPS2, TMEM259, GRIP2, MIB2, TUBB,
PIKFYVE, OGA, FXR1, PAQR5, ACADM, HJURP, BLOC1S6, LMOD1, PSPHP1, GALR2, ADGRG6, ARHGEF9, DNTTIP1, INPP5A, RAD23A, SH2D2A, IGHA1, NARS1, TATDN1, ZNF622, BMP3, CARD8, DNAAF11, BORA, PLCB2,
LRAT, ATP5F1C, HIP1R, HDAC10, CD70, NCBP2, BACE2, BLCAP, PLA2G4C, KLF3, KLHL18, PI16, CD300LG, INHBC, GABBR1, MYBPH, SAR1B, TUBGCP4, RAB23, SLC12A6, HSD17B14, CAPN10, RFC5, AOAH, GYS2,
MTBP, PRMT7, EVA1A, RPA2, PECR, ZFP36, RETREG1, CDH10, DST, SLC19A2, SV2C, HCN3, ZNRF3, AHI1, HACL2, RING1, RAB3B, SPTBN1, RINT1, ZDHHC7, TRIM22, POU3F1, GPR32, GNS, SMARCA5,
SYN3, DLX2, SNRPA, HERPUD1, FABP6, FES, DSC2, STEAP2, MAMDC4, SLC6A2, TBKBP1, RPS17, AVPR1B, GPR18, CPAP, SMN1, RAB4B, KIF21A, STAM, ZNF23, PCP4, CLEC7A, ASB12, YAF2, LNX1,
FREM1, ACVR2A, REPIN1, TRARG1, PSMD13, CCL26, RPS18, HOMER3, IGFBPL1, PHLPP2, PRKCQ, XRCC5, SNAPIN, VAMP3, KLRC1, FBP1, ZMYND10, LACTB, KCNK7, SFMBT1, LIPI, CMKLR1, EBP, SERTAD1, TOMM40,
HOXB4, WWC1, PLSCR1, TEC, MSGN1, FDXR, CELF1, PGAP3, HSD17B12, TCEANC, DNAH17, CEACAM19, SHTN1, MRPL20, SUSD3, RPAP1, COL20A1, FAM43A, FAM228A, CWF19L2, PABPN1, HCST, FANCC, SUMO1, ADAMTS13,
CUBN, NEU3, SPAG1, OSBP, GAD1, ARRDC3, SOAT1, MATN1, A3GALT2, HOXC5, GRM8, EXOC5, RGS11, ICOSLG, RFC4, LITAF, MIR190A, USP1, CLPB, IFIT2, FBXO42, STRN, KCNIP2, CLEC11A, NEIL2,
OMD, XYLB, LIPH, NPBWR2, KIF1A, UPB1, PRPS1L1, GIT1, METTL6, CSPP1, UCHL5, NVL, CLDN2, CD320, HCFC1, EIF3CL, NXN, H2AC16, F13B, AGFG2, MIA3, EYA4, ANKRD30A, RNF166, COXFA4L2,
STX16, RBBP6, JMJD1C, DOCK4, RGS17, PPP2R3A, SPOCK3, MGAT3, LHFPL5, MTRR, PAX6, BLNK, ARL4C, PACSIN3, IQGAP3, RPL4, VPREB1, NUP153, KLLN, FGF22, ZNF517, ZNF250, CPA6, PANX3, CFAP20,
PANK4, DCP2, RAB13, PIH1D1, WIPI1, RSPH1, RPL8, ATP1B2, RBM3, SH3RF1, VASN, APOBEC3A, TNK2, SSX2, DDX24, NCAM2, EPYC, DAAM2, CLDN8, NEK1, ARHGEF7, ABCB9, IGLV7-43, COPB1, PKP4,
GTF2E2, NR6A1, LIM2, LGR5, WNT4, VTCN1, IFI6, SEMG1, VEPH1, SLC25A14, SLC39A5, PDLIM3, SLC25A12, SLC25A1, ABRAXAS2, LDLRAD1, DHX32, OSBPL3, B3GNT8, PACSIN1, P2RX1, ITIH2, COL26A1, MBNL2, NGEF,
A1CF, DEDD, TNFRSF9, STMN3, CEP162, CNKSR3, CCDC170, EDIL3, PSMB4, BDP1, MBOAT7, ITGA9, TRIM27, GSDMA, NCK2, ARMC10, CSAD, NUSAP1, DEFA5, DNAH3, FBXO15, FRS3, ALOX12B, LIN52, SNPH,
COX8A, BEND3, MC2R, HMG20B, FN3K, CERS5, DLG3, NSDHL, LAPTM4B, FFAR2, FMR1, ISOC1, ACTR2, MIR192, CKS1B, GAPVD1, PTGER3, GPR119, PHLDA2, CHD7, NMNAT2, STX3, CDC42EP4, DDA1, CST9,
DYNC1I2, KRT9, CDKL1, OSTC, PTK2B, MYH8, YPEL1, CPEB2, UAP1L1, FBXO47, TMSB15A, RTN4RL2, KIAA1671, SPTBN4, MRPS2, TAF1L, PXDN, H1-4, DNAJC14, SF3A2, ZNF165, CD109, MAN2B1, PRELID1, RNF139,
PDE1A, PMM1, SMN2, KLB, ABHD14A, SPON2, ADAMTS3, SUCO, CHAC1, BOP1, DSE, DLL3, GPR174, CBLN4, SOX18, ABCC9, FTCD, HTR1B, P3H2, SLC7A8, YTHDF2, IGKC, IL9, GGCT, ULBP2,
AHSA1, PARP9, CSNK1G2, TMEM115, ILF3, ITM2C, ANKLE2, TXNDC12, BCL11A, STAM2, UPK2, MIR214, EYA2, EP400, KRT37, BACH2, ISLR, TMEM70, CDC14A, NRDC, SENP7, PRICKLE2, CUEDC2, CXXC1, SRSF6,
C6orf52, SENP6, ZNF14, HSD3B2, PCK2, GRK4, CDC23, YWHAH, HSPA1L, UCN3, CSGALNACT1, RAB10, EMILIN2, NDC80, JDP2, NHERF4, UCN2, FBXO41, LEMD1, LHX2, ALOXE3, ARHGEF6, MPP2, FAM215A, GPS1,
SNRPD1, OXSM, PCDH8, FASTKD4, DACT3, FGFR1OP2, KCNC3, ABCC10, DEFB105B, CCDC57, ARGFX, KIF17, IGLV1-47, NMRK1, ELOVL5, SLC31A2, SALL1, GUCY1A1, LACRT, SHPK, GOT1L1, KCNJ8, MON1B, HES1, HNRNPF,
SLC37A1, ADAMTS4, BDKRB1, C2CD5, TRAF2, DOCK7, GPR132, CCNT2, CRELD2, EDAR, CDC50CP, COL4A1, TSPYL1, CPS1, CCNQ, NMRK2, PLPP6, CBX4, SEC61A1, TALDO1, FUCA2, NAV2, OR13J1, APLF, PLEKHO1,
LMBR1, AGPAT5, CCDC12, MIER3, SAMD8, FCMR, OPHN1, HOXD1, MFHAS1, COLEC10, PDCD1LG2, EXOC2, MFNG, HELZ, MRGPRX2, IMMP2L, CPNE3, RPL22L1, PIF1, PKHD1, GMDS, MON2, SLC2A14, CMKLR2, CTNNA3,
CUL7, EIF4A2, SPATA21, PSMB5, TMEM165, CAMKK1, CSRP2, MUSTN1, CPSF3, NUDT3, IK, GDPD1, NELFA, CACNA1D, CRISP3, GET3, RPL34, GNG7, CLEC4C, SOSTDC1, HACD1, RNF19A, FCGBP, PNPT1, POLM,
MARCHF2, ACER3, KLHL2, HNRNPH1, C8A, ISCU, DYM, BNIP2, ST6GALNAC4, CELA2A, HAX1, GRAP, FUT3, RGS19, A2M, ECI2, SLC30A5, CYREN, RTP2, CLEC4M, ISX, MYH3, HLA-DMB, RYK, FHDC1,
STON1-GTF2A1L, RIPPLY3, CHST7, RNF19B, PTGFRN, SKI, SELENOV, LSM5, FUT1, SCP2, TGM5, EBNA1BP2, SERPINA9, PURA, CYP4F3, VNN2, ARHGAP4, AACS, KAT6B, SESN2, ERG, EML1, SGMS1, SUPT5H, OR5AC2,
TEAD4, DSC1, TRIM8, KCNG1, UACA, EMX2, FBXO2, CMTM7, TRIM17, GAB3, TSPAN13, C1QTNF1, CHST5, FOXL2, FMN1, ESM1, SAMD11, KRT34, PRPS2, THRAP3, ENTPD5, BMP5, PRKAA1, DAOA, RCN1,
CHRDL2, FKBP9, NIT2, GLT6D1, GOLPH3L, ZNF157, UBD, SMC5, AIF1L, SLC35G5, AKR1A1, RASSF9, NOAZFP, DUSP11, ATP11C, DPP9, SERP1, MIRLET7E, CFHR2, PLAC8, HAGH, DSPP, CYYR1, PPP1R12B, NXT1,
GBP1, SWAP70, TNS2, OR1L1, CACNA2D4, NUDT6, PRB2, NRL, COQ7, IDUA, CHRNA3, S100Z, MRPL41, TRAPPC10, PDE9A, B3GALT5, SNAPC1, NR1H2, UTY, FGF9, RPL37, DSG1, CPLX1, FLG, SMARCAL1,
PAQR9, GABPA, KCNE2, CCL28, NOXA1, FMN2, ELAVL4, PRELP, CNTN2, SMCP, SEH1L, DDOST, JAZF1, RNF126, KIF5A, KIR2DL1, TMEM131, SLC19A3, TRPC5, FEM1A, PRPS1, HTR5A, DNTTIP2, HEPACAM2, GRIN3B,
PEX6, TMPRSS2, CDC50B, NEK4, PRKD2, SLC7A1, SGTB, KIF24, GJB4, PEX19, TIPE2, TSNAX, TPCN2, KCNH6, PPM1F, TRIM38, CALY, CARHSP1, CMC4, KREMEN1, RGS6, TAB3, LCN9, CNN3, NEO1,
MKRN1, CHN1, SAA4, DPP8, ATP6V0D2, CAMK1D, TPPP, MPST, BLMH, PDHA2, DEFB123, MOSPD1, FAM20B, DNPH1, SIAE, NPBWR1, PLXNA1, NUDT2, PSTK, CYB561A3, CRIP1, TSGA10, MAP3K10, COL5A2, CPXM1,
BCDIN3D, AGO4, PAIP2, B3GALNT1, ANAPC2, DCLRE1C, QPRT, GRIN2A, PATE1, PSME1, FGF13, ERF, LEO1, IRX6, SMOC2, OCIAD1, PRCP, ANTXR2, SELENON, OR51E1, MANEAL, PGPEP1, MTFMT, HIF1AN, SNX2,
TMEFF2, BIRC6, MT-ATP8, NEDD8, ATP5F1B, RBMY1F, SLC20A2, MEGF10, ATF5, CLEC12A, OR6C3, AP2S1, FKBP10, HERC2, LECT2, CTNNA1, RYBP, MMD2, CNGB3, KLHL25, GGTA1P, SIGLEC7, HOXC10, GPAA1, PKP3,
CREBZF, COA8, SCO1, IFIT1, PYCARD, POU3F3, MCRS1, E4F1, EIF4EBP3, MXI1, DSTN, ZFP42, SLC18A1, NPY4R, CENPA, SUCLG1, BBS9, CLDN11, NLRC4, LMO7, PTGER1, RABEP1, DMP1, ANO4, POU6F2,
EIPR1, TBL1X, ELAVL2, TFDP3, KCNK18, GUCA2A, AMPD2, COMMD5, H2AZ1, PAICS, FH, CCN3, PMEPA1, GCGR, C2CD2L, ADGRG1, FRRS1L, TFIP11, PNMA6A, RNASET2, LSM4, NLRC5, RAB40C, RESP18, FZR1,
ST6GALNAC3, LHFPL6, SCG3, FIBP, GPT2, IREB2, KDM5D, CISD2, NFX1, SLC22A20P, DUSP2, STIP1, ATP2B3, ODF2, OAZ2, HTR2C, LAPTM4A, ASCC3, FOXN4, BANF2, PSEN1, NLRP12, PJA1, CARD16, MAN1A1,
TM2D1, BHLHE22, AKAP8, H1-5, FCGR3A, RGS1, SEC11A, LRRK2, SESN1, TRAM1, TAFAZZIN, INSL6, REV1, RHOC, FAM3A, HNRNPM, SNTG2, IL1RAP, CHAD, CRYGN, MARCHF3, XPR1, CA5A, WASH7P, GPR148,
LMLN, CADM3, RAB40B, PAQR6, SCGN, EIF2AK4, SLC27A3, PPP1R1B, NUBPL, WASHC1, GHDC, PALS1, PSMD9, BFAR, PROM2, WDR35, DUSP22, CRADD, LAMP2, UHRF2, EIF4E2, LGALS13, CASKIN1, NAP1L1, NAA11,
SYPL1, AURKAIP1, CDC50A, MMEL1, CREG1, GRK3, NSG2, ZNF711, ZSCAN10, FZD7, ARGLU1, NKX2-2, PBRM1, G0S2, CEACAM16, NDUFA9, TOP1MT, ACYP1, MYO3B, ETV5, HOXD4, MREG, ROCK1P1, RRAD, AMT,
TOMM70, MT4, CAMKV, UTP25, SLC16A13, ENHO, ARL8A, KHDRBS3, MYBPC3, KAZALD1, WARS1, TBL1Y, YIPF5, ACYP2, MCHR1, ARHGEF26, SLC28A2, ELF1, AMOT, USP42, MUS81, NSMF, ARRDC4, MECR, LRSAM1,
EGLN1, ADH7, LAMA1, ESPN, VSTM2B, IRAK3, TSPY1, PSAP, MT1F, APLP1, DNM1, GAS7, PLCB1, PHRF1, ZBTB4, ISL1, SLC35F4, ALDH4A1, PIWIL3, ANAPC16, KCNQ5, PDS5A, SAP30, ZNF74, SDHAF3,
PKMYT1, TEN1, TAS2R38, C1orf174, FUCA1, IFITM3, AGPS, KCNC2, USH1G, PTX4, CCNL1, RANGAP1, ZNF239, ZNF233, IDI1, DNASE2, IFNL1, MOG, CDCA3, ATP2A3, BRSK1, F13A1, TNFRSF8, SLC45A2, ACTN2,
RGS2, MYL6, PNKD, FKTN, GAN, ADCY1, KDM7A, PDE7A, SERPINA5, SETMAR, CSPG5, KIF18A, CHPT1, PRCC, CRTAC1, CMTM1, KIF20A, GBP2, DIAPH3, BTN2A1, PAPSS2, XKR4, RPN2, F11, HSPE1,
PKN3, EHMT1, CRNN, MMP20, SEPTIN7, FERMT1, KDM1B, RALBP1, NOX3, RAP2A, SLC35F3, AAK1, DOK2, NINJ1, TGDS, GSTM5, CLIC4, ST8SIA6, LYPLA1, HAO2, PAQR8, CBLN1, SIM2, HAO1, PLCD1,
EBF2, COPB2, AAMP, PCSK1, CHST6, CACNA1H, RBMY1J, CCPG1, WNT16, AMELY, SYCP2, EMX1, HVCN1, PSENEN, ACO1, CDV3, ANAPC13, ZBTB17, PARL, AVPR1A, LAMC1, MATN3, FAM20A, PSMB10, TNNI2,
SLC35D1, GPR63, HERC3, CACNB4, ADORA2B, MUC7, HMCES, SLC2A4, IL13RA1, ASIC3, LINGO1, ZWINT, TFCP2, ZFP64, RBM39, CYB5R3, SHC3, POLR2F, RND3, ALOX5AP, ADRA1A, AMELX, SCARA3, EFNA3, SLC38A2,
CRIM1, WASF2, CYTH4, ADH4, LHX4, PLA1A, FCRL5, PLEKHA7, MARK4, KIR3DL1, ATG4A, GABRR2, SYNM, UNK, EIF4A1, MAVS, SLC35F1, IRF2BP2, DTNBP1, SPRR1B, CROT, NKX2-3, OLFM3, TSPAN16, PRAP1,
CLPTM1, TRPM3, BNIP1, SIGLEC9, SLC35F5, COL5A1, PLP1, EIF2B2, RCAN1, ZDHHC14, OSBP2, RPL7, RAB2A, CTR9, CLDN9, VAV3, PCDH10, ELL2, PSG8, PGK2, ARHGEF5, IL1R2, KCNAB1, GDE1, KCNE3,
FBXW4, RHOXF2, OR1E1, SAMHD1, ATP5IF1, CHIA, GSTT2, OTUD7B, FGD4, CEP120, CT55, IL13RA2, GNB1L, CLCA4, PPP2R1A, TEAD1, SCAP, STAC, RNF20, DDAH1, ELOVL4, SKA3, SLC4A1, ECH1, TNFAIP8,
DEDD2, DNAJB6, ZBP1, BAIAP2, NLRP10, SDF2L1, CYSLTR2, SLC37A2, SPARCL1, ITGAX, TP53BP2, MANF, FAM168A, KIN, SETDB1, TYRL, CPM, HIGD1A, LILRB1, RCL1, USP14, LIMK2, AGPAT2, FCN1, RAB30,
TREML1, GSTT2B, DMBX1, MAPK8IP3, STATH, CBY1, CABS1, BSCL2, SAYSD1, TMEM184B, EIF6, GAS8-AS1, IGFL4, DPYSL5, MTX1, KRT38, SRSF3, AP3M2, BID, CELF4, PDGFRL, RAB8A, DNM1L, ZNF24, PCBP1,
TAC4, IFI27, ANKH, PLD5, PTP4A3, STK24, RCC2, MIRLET7C, SMC6, LRRFIP1, CLCN5, PIWIL2, ARVCF, ALDH3B1, EI24, ANO2, POLRMT, DLX5, CBX2, MAPK10, CRCP, GNAL, ERV3-1, FCRL4, ATP6AP2,
FLT3LG, OAS1, TP53RK, GCLM, EPB41L3, LTO1, USP4, THYN1, LDAH, MAN2B2, GMIP, PARD3B, BASP1, GPRASP1, RHCG, PHF1, ULK1, NDST2, CIMAP1A, CHD2, SEPTIN4, SLC35D2, TXNDC17, ECT2, SLC35E2B,
SLC52A3, TRIM28, SH3BGRL3, IGKV1-17, TREML2, PPWD1, MAGT1, TMEM130, KIR2DS4, MANBA, MRM1, MIR10A, TPRG1L, SLC17A7, NUDT1, TNFSF15, TFPT, PAM, GPR135, NHLH2, BEX5, TSPY3, DKK4, TSPY10, CD14,
AUP1, ZNHIT6, DGKZ, ANK3, VRK2, PRRG3, SHROOM3, USP11, NUDT21, ACADS, TRPM5, TNFRSF4, NT5M, LY86, TLE3, CHST2, COXFA4, KDM8, IL31, PARK7, CPT2, TAX1BP3, MRPS23, MZF1, AOPEP,
STXBP1, AIG1, NADSYN1, LDLRAD4, PAIP1, DYRK1B, BTN3A1, MAG, VAMP7, EMG1, PSG6, RTP4, ATG4D, HYI, PPM1H, ASAP3, TNMD, EMCN, HOXC4, ANP32A, ERMP1, CNKSR2, CEBPE, MRPS22, PPL,
EGOT, FKBP1C, ANAPC5, NFKB2, H3-5, SFI1, LRG1, NRIP3, RXFP1, YPEL2, SFTPA1, NYX, ALAS2, ZKSCAN5, SQLE, UQCRC1, ANO3, IL10RA, PDE10A, ASAH2, TRPC3, GPATCH8, PITPNC1, NUP93, SIRT5,
ABRAXAS1, PRAF2, LRRC32, TNFSF12, MEF2C, SLC5A3, MXD3, STAG2, SENP8, TNIK, CGA, VPS4B, BLOC1S1, GNPNAT1, PDE6H, POLR2H, NIT1, KAZN, MARCKSL1, PTRH2, SYT12, CERS1, PHOSPHO2, CHD4, SEMA6C,
SLC1A3, GRAMD4, PARVB, EPG5, CHD1, CDS2, GALNT10, DHTKD1, TACR3, P2RY14, HOOK3, ACIN1, SULT6B1, BATF, HRH4, GSC2, UGT8, TIMM9, NABP2, PAQR7, NRTN, SUB1, MBD2, RAB3C, SULT1C3,
RBX1, GRID2IP, KRT10, DLX1, MACF1, IGF2-AS, DNAJC7, ANXA10, DEFA1B, RAI1, DLX3, CAVIN3, DNAJB8, CD300A, FAM124B, SCN4B, ABL2, PGLYRP3, UBIAD1, TSHZ1, AFM, RPS15A, NMUR2, NOTO, NHS,
LDLRAP1, ATP23, DPY30, B3GALT6, CES2, ATRIP, ACKR3, CCNK, NKD2, ATG13, GSPT2, RDH5, FZD9, RBP3, GSC, RIOX2, DDX10, FOXG1, KCNA3, NHERF2, FBLN2, SACS, CHST4, RNF2, SYNJ2BP,
OR5K2, MORC2, FBXW2, CACNB2, OPN3, FGD3, SIGLEC15, YRDC, ITM2B, YTHDC1, SEMA4F, LMX1B, LOXL1, FABP1, HOXC8, SIX3, NDRG3, SF3B1, ZNF76, TIMM8B, LRRC15, ATP2B1, EDA2R, TRMT2A, SLC35F2,
ETNK1, G3BP2, KIF9, MARCKS, PIGH, RPRM, CCDC8, CTRC, KCP, FSHB, BCL9L, KLHL5, ZNF311, CD164, CEMP1

Gene list: trunk
1: The human or animal body apart from the head and appendages. 2: The thorax of an insect. (BRENDA Tissue and Enzyme Source Ontology, BTO_0001493)
